Organism: Escherichia coli K-12
Source: Gene Ontology annotations
Aspect: molecular function
Evidence codes: EXP inferred from experiment; IBA biological aspect of ancestor; IDA direct assay; IEA electronic annotation

Genes annotated directly (1):
- lpxC: enables, IDA PMID:10026271; EXP PMID:11148046; EXP PMID:15705580; EXP PMID:8530464; 3 more

GO term: UDP-3-O-acyl-N-acetylglucosamine deacetylase activity
Catalysis of the reaction: a UDP-3-O-[(3R)-3-hydroxyacyl]-N-acetyl-alpha-D-glucosamine + H2O = a UDP-3-O-[(3R)-3-hydroxyacyl]-alpha-D-glucosamine + acetate.
Identifier: GO:0103117
Parent terms: is a hydrolase activity, acting on carbon-nitrogen (but not peptide) bonds, in linear amides
